Organism: Homo sapiens
Source: Gene Ontology annotations
Aspect: biological process
Evidence codes: ISS sequence or structural similarity

Genes annotated directly (3):
- EHMT1 (euchromatic histone lysine methyltransferase 1): involved in, ISS
- PPARG (peroxisome proliferator activated receptor gamma): involved in, ISS
- PRDM16 (PR/SET domain 16): involved in, ISS

GO term: beige fat cell differentiation
The process in which a white fat cell acquires specialized features of a beige adipocyte. Beige adipocytes reside within white adipose tissue and can be induced to produce heat in response to cold exposure or certain stimuli, resembling brown adipocytes.
Identifier: GO:0160274
Synonyms: brite fat cell differentiation; brown-in white fat cell differentiation
Parent terms: is a fat cell differentiation
